GO term: sensory dendrite
Species: Caenorhabditis elegans
Database: Gene Ontology annotations
Description: A dendrite that is found on a sensory neuron, and directly transduces a sensory signal from the sensory neuron to another neuron.
Identifier: GO:0071683
Parent terms: is a dendrite
Aspect: cellular component
Evidence codes: IBA biological aspect of ancestor; IDA direct assay; NAS non-traceable author statement

Genes annotated directly (6):
- lect-2 (Leukocyte cell-derived chemotaxin-2 homolog): located in, IDA PMID:27451901; IDA PMID:27705746
- Y97E10AL.1 (Protein stum homolog): is active in, IBA
- aho-3 (Alpha/beta hydrolase domain-containing protein aho-3): located in, IDA PMID:22512337
- Y51H7BR.7 (Protein stum homolog): is active in, IBA
- pkd-2 (Polycystin-2): located in, NAS PMID:11553327; IDA PMID:27930654
- lov-1 (Location of vulva defective 1): located in, NAS PMID:11553327

Complexes and other annotated entities (1):
- TRPP complex: located in, NAS PMID:11553327
